Gene list: Sporocyst
Species: Homo sapiens
Database: Enrichr library Jensen TISSUES
Set type: genes or proteins expressed in a tissue or cell type
Resource: http://tissues.jensenlab.org/

Genes (11):
- 28S
- SEPTIN10 (septin 10)
- CEP135 (centrosomal protein 135)
- B2M (beta-2-microglobulin)
- TMEM37 (transmembrane protein 37)
- LSM2 (LSM2 homolog, U6 small nuclear RNA and mRNA degradation associated)
- PGK1 (phosphoglycerate kinase 1)
- SNAI1 (snail family transcriptional repressor 1)
- SNRPA (small nuclear ribonucleoprotein polypeptide A)
- UBE2D3 (ubiquitin conjugating enzyme E2 D3)
- MAPK10 (mitogen-activated protein kinase 10)
